Set: Tooth_bud
Species: Homo sapiens
Database: Enrichr library Jensen TISSUES
Set type: genes or proteins expressed in a tissue or cell type
Resource: http://tissues.jensenlab.org/

Genes (11):
- AMBN (ameloblastin)
- AMELX (amelogenin X-linked)
- FLRT2 (fibronectin leucine rich transmembrane protein 2)
- IGDCC4 (immunoglobulin superfamily DCC subclass member 4)
- PLXNB3 (plexin B3)
- PRTG (protogenin)
- SPRY3 (sprouty RTK signaling antagonist 3)
- SPRY4 (sprouty RTK signaling antagonist 4)
- TBC1D5 (TBC1 domain family member 5)
- TENT5A (terminal nucleotidyltransferase 5A)
- TUFT1 (tuftelin 1)
